microRNA set: UGAGGGG
Species: Homo sapiens
Database: miEAA, miRBase Seed family mature

microRNAs (1):
- hsa-miR-6734-5p
